Compounds and their targets, Probes & Drugs
Organism: Homo sapiens

Dmt-Pro-Mmp-Phe-NH2: OPRM1 (biochemical pActivity 9.77); OPRD1 (biochemical pActivity 7.46); OPRK1 (biochemical pActivity 6.75)
H-Dmt-Tic-Gly-NH-Ph: OPRM1 (biochemical pActivity 9.8); OPRD1 (biochemical pActivity 10.38)
Ac-RYYRIK-K-(NH2)-YAFGYPS: OPRM1 (biochemical pActivity 9.82); OPRL1 (cellular pActivity 7.94)
RACEMORAMIDE: OPRM1 (biochemical pActivity 9.89)
Tyr-Pro-Dmp-Phe-NH2: OPRM1 (biochemical pActivity 9.89); OPRD1 (biochemical pActivity 7.35)
ELAEOCARPENINE: OPRM1 (cellular pActivity 4.75); OPRD1 (cellular pActivity 5.2); OPRK1 (cellular pActivity 4.92)
RU-42173: OPRM1 (cellular pActivity 4.96)
PD133136: OPRM1 (cellular pActivity 5.0)
PF-06462894: OPRM1 (cellular pActivity 5.0); GRM5 (cellular pActivity 8.21)
CBDE: OPRM1 (cellular pActivity 5.19); CNR2 (cellular pActivity 7.5)
WAY-320630: OPRM1 (cellular pActivity 5.22); OPRD1 (cellular pActivity 6.7)
PD228347: OPRM1 (cellular pActivity 5.3); OPRD1 (cellular pActivity 7.0)
PD227611: OPRM1 (cellular pActivity 5.33)
WAY-323323: OPRM1 (cellular pActivity 5.4); OPRD1 (cellular pActivity 6.52)
(±)-J-113397: OPRM1 (cellular pActivity 5.48); OPRK1 (cellular pActivity 5.58); OPRL1 (cellular pActivity 6.09)
PD133130: OPRM1 (cellular pActivity 5.5)
YAWF-NH2: OPRM1 (cellular pActivity 5.5)
J-113397: OPRM1 (cellular pActivity 5.56); OPRK1 (cellular pActivity 5.82); OPRL1 (antagonist; biochemical pActivity 8.5; cellular pActivity 8.64)
PD227228: OPRM1 (cellular pActivity 5.64)
PD091301: OPRM1 (cellular pActivity 5.72); OPRK1 (cellular pActivity 5.23); OPRL1 (biochemical pActivity 7.96; cellular pActivity 8.17)
PD133108: OPRM1 (cellular pActivity 5.75)
TRAMADOL: OPRM1 (cellular pActivity 5.81); SLC22A1 (cellular pActivity 4.05)
PD167638: OPRM1 (cellular pActivity 5.85)
PD133122: OPRM1 (cellular pActivity 5.9)
MCL-451: OPRM1 (cellular pActivity 5.96); OPRD1 (cellular pActivity 8.19)
PD092842: OPRM1 (cellular pActivity 5.97)
PD092720: OPRM1 (cellular pActivity 6.0)
PD133132: OPRM1 (cellular pActivity 6.0)
PD179247: OPRM1 (cellular pActivity 6.0); OPRD1 (cellular pActivity 6.85)
SCH-486757: OPRM1 (cellular pActivity 6.01); OPRL1 (cellular pActivity 7.72)
PD241511: OPRM1 (cellular pActivity 6.12); OPRK1 (cellular pActivity 7.3)
YPAA-NH2: OPRM1 (cellular pActivity 6.15)
PD241676: OPRM1 (cellular pActivity 6.17); OPRK1 (cellular pActivity 6.58); OPRD1 (cellular pActivity 7.4)
PD092722: OPRM1 (cellular pActivity 6.18); OPRD1 (cellular pActivity 5.64)
PD093285: OPRM1 (cellular pActivity 6.19)
PD133120: OPRM1 (cellular pActivity 6.2)
PD133113: OPRM1 (cellular pActivity 6.22)
PD133134: OPRM1 (cellular pActivity 6.3)
PD133087: OPRM1 (cellular pActivity 6.34)
PD092736: OPRM1 (cellular pActivity 6.39); OPRK1 (cellular pActivity 5.54); OPRD1 (cellular pActivity 5.57)
